Set: Hallux
Species: Homo sapiens
Database: Enrichr library Jensen TISSUES
Set type: genes or proteins expressed in a tissue or cell type
Resource: http://tissues.jensenlab.org/

Genes (19):
ACVR1 ACVR1C AMIGO2 ANKLE2 COPS6 CREBBP FGFR2 H3BQ06 HOXA13 KLHL27 MRGPRX3 NAA11 NUDT15 ROR2 SLC29A3 SLC40A1 SUGP1 TOE1 TRIM47
